microRNA set: EPB41
Species: Homo sapiens
Database: miEAA, miRTarBase mature

microRNAs (50):
hsa-miR-320a-3p, hsa-miR-140-3p, hsa-miR-4267, hsa-miR-508-5p, hsa-miR-155-3p, hsa-miR-635, hsa-miR-6828-5p, hsa-miR-766-3p, hsa-miR-4665-3p, hsa-miR-6779-3p, hsa-miR-30b-5p, hsa-miR-6720-5p, hsa-miR-320b, hsa-miR-1228-3p, hsa-miR-5001-3p, hsa-miR-1268b, hsa-miR-6738-3p, hsa-miR-1268a, hsa-miR-196a-3p, hsa-miR-875-3p, hsa-miR-3685, hsa-miR-671-5p, hsa-miR-4793-3p, hsa-miR-544a, hsa-miR-30a-5p,
hsa-miR-6128, hsa-miR-6817-5p, hsa-miR-1236-3p, hsa-miR-30c-5p, hsa-miR-6774-5p, hsa-miR-6821-5p, hsa-miR-1908-3p, hsa-miR-30e-5p, hsa-miR-877-3p, hsa-miR-423-5p, hsa-miR-1292-3p, hsa-miR-4453, hsa-miR-4538, hsa-miR-7703, hsa-miR-4284, hsa-miR-6079, hsa-miR-30d-5p, hsa-miR-148b-3p, hsa-miR-1299, hsa-miR-4252, hsa-miR-4769-3p, hsa-miR-4537, hsa-miR-4727-5p, hsa-miR-342-3p, hsa-miR-24-3p
